GO term: negative regulation of unidimensional cell growth
Species: Homo sapiens
Database: Gene Ontology annotations
Description: Any process that stops, prevents, or reduces the frequency, rate or extent of unidimensional cell growth, the process in which a cell irreversibly increases in size in one [spatial] dimension or along one axis.
Identifier: GO:0051511
Synonyms: down regulation of unidimensional cell growth; down-regulation of unidimensional cell growth; downregulation of unidimensional cell growth
Parent terms: is a negative regulation of cell morphogenesis; is a negative regulation of cell growth; is a negative regulation of developmental growth; is a regulation of unidimensional cell growth
Regulates: negatively regulates unidimensional cell growth
Aspect: biological process
Evidence codes: IEA electronic annotation

Genes annotated directly (1):
- CFL1 (cofilin 1): involved in, IEA
